Organism: Homo sapiens
Source: Enrichr library Rare Diseases AutoRIF ARCHS4 Predictions
Set type: genes associated with a disease
Resource: https://amp.pharm.mssm.edu/geneshot/

Genes (200):
CTNND1, SQLE, SLC39A7, YES1, TEAD3, DLG5, DHCR7, DAG1, MTCL2, PIK3C2A, TENM3, SMARCA4, SMARCD1, CANX, RAI14, DDB1, NONO, EPHB4, AFF4, ARHGAP35, LRP5, CKAP4, FGFR4, IGF2BP3, TNPO1,
IRS1, NEO1, FKBP10, ADGRA3, TTYH3, VAV2, YAP1, ZC3H7B, PTPRF, LRRN1, PCGF2, IQGAP3, CBS, HDLBP, PRRC2B, COL4A6, MEGF8, AFDN, CBX1, NAV2, CTB-50L17.10, CSNK1E, RCOR2, SMO, PTK7,
IL17RD, TJP1, SLC39A14, SEPTIN2, FZD3, GTF3C1, FUBP3, HMGA2, AGRN, RCN1, DOCK1, PTPRS, ABL1, CYFIP1, TBC1D16, ACLY, FADS2, LDLR, CTNNA1, HCFC1, FBXL19, NLN, KIF20A, PXDN, MYH10,
CHD4, TRAF7, PTPN13, NECTIN2, TICRR, NACC1, FOXM1, INCENP, NT5DC2, PLEKHA8, UBA1, QPRT, JPT2, PLXNB1, LRP6, EIF4G1, ICMT, FGFR1, CDH2, KIRREL1, GPR107, SHROOM3, NUP205, SH3BP4, MPDZ,
SERPINH1, TEAD2, LMNB2, PTPRK, CAD, SLC4A2, ACACA, COL4A5, NCKAP1, SEPTIN10, YWHAE, ZBTB12, PPP1R26, PLXNB2, GTF2I, ZNF629, KPNB1, WWC2, CHD7, ADGRL2, NDST1, DYNC1H1, ECT2, PTMS, RAD23B,
IGF2BP1, IPO7, EMC1, ILF3, EP400, POLR1A, SPINDOC, FADS1, HACD3, TRIM28, LSS, GLDC, PDIA4, HERC2, CNOT12, ANKRD52, BCAR1, GANAB, GTF2IRD1, KDM1A, NSD2, NIPSNAP1, FERMT2, SH3PXD2B, GCN1,
EXTL3, GLI3, PTK2, CD276, CBX2, SELENON, SREBF2, LARP1, RRBP1, DBN1, SALL2, KHSRP, FRAS1, TUBB, USP22, TEAD1, AP3D1, AJUBA, NXN, CKAP5, VAT1, CDC42BPB, IGF2BP2, PTPN14, FZD2,
MID1, BCL9, SDK2, SDC2, PRKDC, CTNNB1, ZNF618, FSCN1, IPO5, LAMB1, PLXNA1, ADAMTS7, ENAH, LLGL1, HUWE1, ITGB5, PLXNA3, LAMB2, NINL, PTPRG, LGR4, XPO1, PANK3, UBFD1, IGFBP2

Gene list: Dandy-Walker complex
